Curated Gene Ontology annotations of one organism
Evidence codes: ISS sequence or structural similarity

extracellular region (cellular component, GO:0005576)
- lep1 (Late effector protein 1): located in, ISS

15-cis-phytoene synthase activity (molecular function, GO:0046905)
- sr13176 (Bifunctional lycopene cyclase/phytoene synthase): enables, ISS

lycopene beta cyclase activity (molecular function, GO:0045436)
- sr13176: enables, ISS

Organism: Sporisorium reilianum SRZ2
